# RIFALAZIL

Organism: Homo sapiens
Source: Probes & Drugs

Targets (4):
- RPOZ: inhibitor; drug target
- RPOA: inhibitor; drug target
- RPOC: inhibitor; drug target
- RPOB: biochemical pActivity 4.2
